positive regulation of Wnt signaling pathway
Macaca mulatta, Gene Ontology annotations

Any process that activates or increases the frequency, rate or extent of Wnt signal transduction.

Identifier: GO:0030177
Synonyms: positive regulation of frizzled signaling pathway; positive regulation of frizzled signalling pathway; positive regulation of Wnt receptor signaling pathway; positive regulation of Wnt receptor signalling pathway; positive regulation of Wnt-activated signaling pathway; up regulation of frizzled signaling pathway
Parent terms: is a positive regulation of signal transduction; is a regulation of Wnt signaling pathway
Regulates: positively regulates Wnt signaling pathway
Child terms with annotated genes: positive regulation of canonical Wnt signaling pathway (85); positive regulation of non-canonical Wnt signaling pathway (7)
Aspect: biological process
Evidence codes: IBA biological aspect of ancestor; IEA electronic annotation; ISS sequence or structural similarity

Genes annotated directly (6):
- ATP6AP2 (ATPase H+ transporting accessory protein 2): involved in, IBA; IEA
- CRBN (cereblon): involved in, IBA; IEA
- DEPDC1B (DEP domain containing 1B): involved in, IBA; IEA
- SULF1 (sulfatase 1): involved in, ISS; IEA; IBA
- SULF2 (sulfatase 2): involved in, IEA; IBA
- TMEM132A (transmembrane protein 132A): involved in, IBA

Genes annotated directly: involved in, IEA (29):
ATP6V1C2, CCDC134, CCN4, CDC73, CSNK1E, DACT1, DISC1, DIXDC1, HHEX, HSP90B1, KANK1, LGR4, LGR5, LGR6, MACF1, MESD, RSPO2, RSPO3, RSPO4, SALL1, SFRP1, SMARCA4, SPIN1, TERT, TLR2,
WLS, WNT3, ZEB2, ZRANB1

Further genes annotated to more specific terms (74):
ADGRA2, ADNP, AMER1, ANKRD66, BAMBI, CAPRIN2, CCAR2, CDH3, COL1A1, CSNK1D, CSNK1G1, CSNK1G2, CSNK1G3, DAAM2, DAB2, DDX3X, DKK2, EGF, EGFR, FAM53B, FRAT1, FZD9, GID8, GPC3, GPC5,
GSKIP, ILK, JRK, LRRK1, LRRK2, LYPD6, NEK4, NFKB1, NKD1, NRARP, PIN1, PLEKHA4, PPM1A, PPM1B, PPM1N, PTK7, RECK, RNF146, RNF220, RSPO1, RUVBL1, SCEL, SFRP2, SOX4, SPIN4,
TBL1X, TBL1XR1, TBL1Y, TGFB1, TMEM198, TMEM9, TNKS, TNKS2, TRPM4, UBE2B, UBR5, USP34, USP46, USP47, USP8, VCP, WDR20, WDR48, WNK1, WNK2, WNT3A, WNT5A, XIAP, ZBED3
